Organism: Homo sapiens
Source: Gene Ontology annotations
Aspect: molecular function
Evidence codes: IDA direct assay; IMP mutant phenotype

Genes annotated directly (1):
- SLC37A4 (solute carrier family 37 member 4): enables, IDA PMID:11140953; IMP PMID:12560945

Further genes annotated to more specific terms (2):
- SLC37A2 (solute carrier family 37 member 2)
- SLC37A1 (solute carrier family 37 member 1)

GO term: glucose-6-phosphate transmembrane transporter activity
Enables the transfer of glucose-6-phosphate from one side of a membrane to the other. Glucose-6-phosphate is a monophosphorylated derivative of glucose with the phosphate group attached to C-6.
Identifier: GO:0015152
Parent terms: is a hexose phosphate transmembrane transporter activity
Child terms with annotated genes: glucose 6-phosphate:phosphate antiporter activity (3)
